Organism: Escherichia coli K-12
Source: Gene Ontology annotations
Aspect: biological process
Evidence codes: EXP inferred from experiment; IBA biological aspect of ancestor; IDA direct assay; IEA electronic annotation; IMP mutant phenotype

Genes annotated directly (5):
- alkA (DNA-3-methyladenine glycosylase 2): acts upstream of or within, IMP PMID:3536857 | involved in, IBA; IEA
- ada: involved in, EXP PMID:8195077; IEA
- alkB (DNA oxidative demethylase): involved in, IDA PMID:12226667; IDA PMID:12594517; IDA PMID:16482161
- tag (3-methyl-adenine DNA glycosylase I, constitutive): acts upstream of or within, EXP PMID:3536857
- ogt (methylated-DNA--): acts upstream of or within, IMP PMID:2002008; IDA PMID:2685744; IDA PMID:3290202 | involved in, IEA

GO term: DNA alkylation repair
The repair of alkylation damage in DNA, e.g. the removal of a non-physiological alkyl group from a nucleobase. This is usually mediated by DNA alkyltransferases.
Identifier: GO:0006307
Parent terms: is a DNA repair
